Tbx20 (T-box 20)
Mus musculus, ChIP-Atlas target genes

Method: ChIP-seq peaks within 1 kb of the transcription start site, averaged over public experiments; at most 1,000 genes are listed

Genes ranked by mean peak score (440):
Denr, Cdk12, Qrich1, Supt5, Stxbp4, Cox11, Ireb2, Eif4a3, Styxl1, Mdh2, Psmd5, Rbm39, Rps19, Scamp5, Ercc6l2, Herc1, Puf60, Micos10, Rraga, Ankfy1, Mms22l, Arf3, Zzz3, Hspa4, Wdr77,
Atp5pb, Mapk14, Nudt1, Haspin, Ddhd2, Smim10l1, Rpl7a, Med22, Nsun3, Fubp1, Dnajb4, Naa38, Cyb5d1, Rnpc3, Banp, Myef2, Yod1, Akap11, Mettl16, Lsm14a, Naa35, Rps3a1, B230219D22Rik, Btbd10, Spdl1,
Psmb2, Rpl12, Lrsam1, Ube2d3, Wdr27, 1600012H06Rik, Ncoa4, Zfp566, Ttc14, Lamp1, Rpl10a, Dars1, Ddx20, Tubgcp5, Trappc2, Ofd1, Ppp4r3b, Marchf7, Fadd, Tmco1, Micu2, Sec23ip, Nptn, Coq9, Ciapin1,
Rc3h2, Tmem18, Rpl26, Map3k7, Mob1a, Golm2, Tmem209, Ssmem1, Crebzf, Yipf3, Polr1c, Ssbp1, Slc25a4, 4833439L19Rik, Kazald1, Cct8, Nktr, Mak16, Mcts2, Dctn2, Septin7, Hells, Stag3, Gpc2, Fam76a,
Asph, Prdx1, Dnajc27, Smg5, Rbm26, Nop14, Grk4, Ubr3, Vmac, Ndufa11, Rnf4, Pmf1, Ska3, Mrpl57, Rab33b, Cwc22, Tcf25, Npm1, Copb2, Wdr6, Slc25a11, Rnf167, Ncapg, Dbr1, Tmem107,
Get4, Tasor2, Edrf1, Mob1b, Mfsd8, Exosc10, Cul5, Phf12, Med1, Bzw1, Rps7, Drg1, Zcchc14, Mpc2, Dcaf6, Gpatch3, Smdt1, Polr2b, Pbld2, Noa1, Mbtps1, Hnrnph3, Nprl3, Rps28, Ndufa7,
Camk2d, Glce, Ergic2, Uhrf2, Rpp38, Vps4b, Tspyl1, Ptpn4, Thada, Ksr2, Pibf1, Dis3, Srcap, Nucleolin, Rps6, Agl, Cd2bp2, Sec62, Dguok, Slc15a4, Gmppa, Ino80, Slc35b4, Wdr73, Chuk,
Tas1r1, Nol9, Snx5, Mgme1, Etfa, Naa25, Lyrm7, Ptgr2, Josd2, Cdc5l, Cenpt, Eif5, Asxl1, Mre11a, Ankrd49, Hsbp1, Srsf10, Pgk1, Fzd6, Usp47, Upf3a, Nup58, Huwe1, Icmt, Atf2,
Zbtb40, Ccdc62, Pcnt, Zmym3, Strip1, Hspa12a, Eno4, Ube2d2a, Tmem183a, Nfyc, Mrtfb, Thap1, Ramac, Xpc, Lsm3, Smarca5, Ints13, Fgfr1op2, Pou4f1, Rab6a, Polr2e, Poldip3, Map2k2, Kin, Atp5f1c,
Tex19.1, Sipa1l1, Ppp1r2, Ikzf5, Acadsb, Srp19, Sspn, Pcmtd1, Ahctf1, Slc39a9, Erh, Slc39a7, Rxrb, Adnp, Zfp512b, Taok1, Rps15a, Sugp1, Mau2, Atf7, Akap1, Cox7b, Snrpg, Brf1, Relch,
Pign, Srsf4, Siah1b, Spata33, Chmp1a, Chst12, Ggnbp2, Tab2, Cand1, Cenpb, Zfp317, Wrap53, Trp53, Csde1, Dffa, Gdi2, Atp5mc1, Zfp91, Lpxn, Ppp1r12a, Pnpla6, Cct5, Atpsckmt, Creld2, Alg12,
Mrps7, Gga3, Exo5, Mafg, Zkscan2, Rps2, Spc25, Rpl17, Pik3r2, Ptges3, Zbtb2, Nanp, BC004004, Luc7l2, Cyc1, Ppm1g, Oasl1, Cdc45, Stk38l, Pop7, Kdf1, Gm42323, Tpr, Odr4, Sap18b,
Sap18, Rfesd, Nmd3, Fam135a, Chaf1a, Cdc20, Usp53, Clptm1, 4930447C04Rik, Dhx9, Gpbp1, Tcf3, Mysm1, Grb2, Abi1, Abhd18, Snapin, Lsm8, Gga1, Lin7c, Dzip3, Cip2a, Me2, Ehd1, Lrrc28,
Gpr19, Atf4, Tmem134, Aip, Zfp346, Tmem129, Tacc3, Ralbp1, Zfp219, Yy1, Prpf4, Dmxl1, Cdc26, Tab3, Ppm1d, Cd2ap, Nol11, Suv39h1, Rfx1, Etf1, Erlin1, Agbl3, Smndc1, Slc5a6, Rfc5,
Atraid, Taf1d, Bkgd, Or13d1, Lrif1, Ccnt1, Thap7, Srsf5, Mrpl40, Hyou1, Hira, Gid8, Dido1, Carmil1, Ankrd13c, Matr3, Ttc32, Ppcdc, Ift46, Zfp386, Sec63, Rpl23a, Mrps14, Timm17a, Supt16,
Srrt, Fsip1, Arl2bp, Vdac3, Khsrp, Bckdk, Spsb3, Phf5a, Nubp2, Aco2, Tmem116, Erp29, Mterf1b, Rmi1, Hnrnpk, Nkrf, Wnk1, Cc2d1b, Ate1, Dgke, Timm13, Sf3a2, Plekhj1, Ssr4, Idh3g,
Haus1, Rps11, Kif2a, Troap, Cops3, Zfc3h1, Thap2, Churc1, Ncapg2, Gclm, 1110004F10Rik, Rnf149, Cry1, Usp5, Cdca3, Mccc2, Tex9, Nudt2, Kif24, Cacybp, Arid3a, Ift74, Stx4a, Rpl27a, Rab5c,
Vps35, Orc6, Txndc9, Eif5b, Smarcad1, Tdp2, Acot13, Bclaf1, Stn1, Ccnj, Dnajc12, Ube3a, Tbx3, Tbx2, Gata4
